# regulation of protein folding in endoplasmic reticulum

Organism: Saccharomyces cerevisiae S288C
Source: Gene Ontology annotations
Aspect: biological process
Evidence codes: IDA direct assay

Any process that modulates the rate, frequency or extent of the protein folding process that takes place in the endoplasmic reticulum (ER). Secreted, plasma membrane and organelle proteins are folded in the ER, assisted by chaperones and foldases (protein disulphide isomerases), and additional factors required for optimal folding (ATP, Ca2+ and an oxidizing environment to allow disulfide bond formation).

Genes annotated directly (1):
- ERV2 (flavin-linked sulfhydryl oxidase): involved in, IDA PMID:11584268

Identifier: GO:0060904
Parent terms: is a regulation of protein folding
Regulates: regulates protein folding in endoplasmic reticulum
